Disease: foveal hypoplasia 2
Species: Homo sapiens
Database: Alliance of Genome Resources disease annotations
Description: A retinal disease characterized by foveal hypoplasia with decreased visual acuity and nystagmus that has material basis in homozygous or compound heterozygous mutation in the SLC38A8 gene on chromosome 16q23.3. Optic nerve decussation defects and anterior segment dysgenesis are also frequently seen.
Identifier: DOID:0070531
Synonyms: FHONDA; FOVEAL HYPOPLASIA 2 AND OPTIC NERVE MISROUTING WITH OR WITHOUT ANTERIOR SEGMENT DYSGENESIS; FOVEAL HYPOPLASIA 2 WITH OR WITHOUT OPTIC NERVE MISROUTING AND/OR ANTERIOR SEGMENT DYSGENESIS; Foveal Hypoplasia and Anterior Segment Dysgenesis; FOVEAL HYPOPLASIA AND OPTIC NERVE MISROUTING WITH OR WITHOUT ANTERIOR SEGMENT DYSGENESIS; FOVEAL HYPOPLASIA - OPTIC NERVE DECUSSATION DEFECT - ANTERIOR SEGMENT DYSGENESIS SYNDROME
Parent terms: is a autosomal recessive disease; is a retinal disease; is a Foveal Hypoplasia; is a Eye Abnormalities
Evidence codes: IAGP association of genotype and phenotype; IEA electronic annotation

Associated genes (1):
- SLC38A8 (solute carrier family 38 member 8): implicated, IAGP | implicated via orthology, IEA based on Slc38a8 (Mmu)
